WIZ (WIZ zinc finger)
Homo sapiens, ChEA3 tissue library, upper GI

Content: genes co-expressed with the factor in samples of this tissue

Co-expressed genes (300):
FAM53A, TSSK5P, MTSS2, GOT2, TSSK6, IRAK1, NUP210, ARHGAP23, RP11-262H14.5, VAX2, TP53TG5, ALG1L6P, RPS6KA4, RP11-274B21.4, POM121, PPAN-P2RY11, VAV2, SSTR5, ELF4, MYBBP1A, FASN, TIGD3, CCT6A, GJA3, RFWD3,
RAI1, HOXD11, IQCJ-SCHIP1, XRCC6P2, LSM14B, EIF5A, HMX1, ANKRD52, COL17A1, PRPS1P2, NEK2P4, TLX1, PKM, CHCHD2, HOXD13, RAVER1, ULBP3, SLC9A3P2, RP11-989E6.13, HSPA9, AL021546.6, EIF3B, UBQLN4P1, RP11-603B24.2, GEMIN8P4,
GPC1, PAICS, TEX19, EIF4G1, ANXA2P1, SCD, ALDOA, RANGAP1, LAMA5, FERMT1, KRT9, NACC1, PXN, CCT5, CDH3, EGFR, FOXM1, YBX1P2, POTEF, NECAB2, NDC1, WNT3A, CCDC71, HNRNPA3P12, YWHAG,
KLK14, HSFX1, CDC25A, YBX1, C1QL4, RP11-244F12.1, HDGF, PFN1, YWHAZP2, SSU72L2, SRP9P1, SUMF2, RP11-146E13.5, CDC25B, SSU72L5, ALX4, KCNJ5-AS1, AC090945.1, RP5-961K14.1, AGPAT2, FAM201B, DOK7, TKT, KRT74, TEKTIP1,
CAV2, SLC25A5P5, PAX7, KRT8P14, MTX1LP, CAPN1, EIF4H, LHX3, HOXD12, AHCY, LDHA, EEF1A1P16, G6PD, PDIA3, PADI3, HNRNPA3P10, PLEC, HNRNPA1P8, FSCN1, RXRA, GARS1, ARTN, U2AF2, ADAR, SMG5,
ACTBP1, FIBCD1, PKDREJ, LGALS3BP, RP11-500M8.7, MMP14, ZNF572, MSN, SLC16A1, CCT5P2, LPCAT1, ITGA6, EMX1, ANAPC2, CRYBB2, ITGB4, TPD52L2, SNRPFP1, NUDT4B, NUDT4P2, UGT1A3, TMEM250, CHMP4B, SENP3, RAPGEF1,
GAPDHP38, HOXC13, DUSP5P1, DVL1, AEN, MYBL2, ATP5MF-PTCD1, MCM7, NOP2, GAPDHP58, SENP3-EIF4A1, AGRN, TVP23C-CDRT4, VOPP1, TUBB4B, PCNPP1, CLPTM1L, XRCC6P5, ABHD17AP4, LMNB1, KLK6, SLC7A5, B4GALT2, ACTL8, MYOF,
XPOT, DUSP9, HMGA1, HSPE1P3, RANP6, RP11-565P22.6, PPP1R26, KRT8P13, RP4-641G12.4, INHA, PSPHP1, ARF3, SAPCD2, PSME2P2, ZC3H7B, NRG1, HOXC10, SEPTIN9, CDCA7, AC005336.4, SLC3A2, AJUBA, RP11-216L13.21, CHCHD2P8, SLC1A5,
SCDP1, RANP1, OAS3, CSE1L, PKMP5, YWHAZP4, CAV1, ESPNL, EIF3C, XRCC6, SLC7A8, GAPDH, LMNA, GAPDHP69, NAT10, RP11-61N20.3, PACSIN3, RP11-5P18.10, PRNP, MYH9, RP4-734P14.4, ACTBP2, RP4-730K3.3, HMGA1P1, EIF4A1P7,
RPL8, HNRNPA1P26, EIF3FP3, PLK1, NSUN2, PSAT1, KLK9, SEC23B, RPS2P5, SH2D2A, RP11-571M6.15, RP11-529F4.1, HSP90AB1, HTR6, CS, SETP14, RP11-540B6.2, GAPDHP65, OXCT2, RCC2, POTEKP, KRT8P48, NDOR1, TUBB2BP1, PPIAP9,
RP11-630I5.1, CYP2F2P, ATP5F1B, SLC25A5, EIF4A1P10, RP11-598P20.3, AC018641.7, CHCHD2P2, ADORA2B, NUP188, ACTR2, BNC1, HSPD1P5, ACTG1P11, ACTG1P2, POLD2P1, CCDC187, UCN2, NONO, NSMF, TIMCCP1, P2RX5, CTD-2033A16.2, EIF5AP4, RALY,
MT-CO1, UGT1A2P, HNRNPKP1, SHMT2, RPL9P29, AC112229.1, CD276, UBQLN1, RP11-447H19.1, OR2AG2, HMGA1P8, PRRC2A, EN1, KDM1A, SPANXC, TRIM28, AC097711.1, GNB2, SACK1H, KRT8P18, SPANXA1, SPANXA2, GTF2IP5, SPR, ZNF768
